Organism: Arabidopsis thaliana
Source: AGRIS AtRegNet (part 2 of 2)

DAP-seq targets, PMID 27203113, continued:
AT1G52270, AT2G44660, GDPD4, ArRABA1h, KCS11, AT1G58225, PAP15, WAVH2, HAT14, AT1G29100, LON2, RWA2, AT2G17300, AT4G27050, dNK, RACK1C_AT, AT3G48450, AT5G61350, NAS4, CEN2, AT4G22290, AT2G35155, AT3G14820, IQD18, AT3G48208,
MIR779, WCRKC1, MSRB7, AT3G15240, AT2G43720, LARP1b, MAPR3, GBF1, AT2G27630, IRT2, AT1G18360, WIP3, BETA-VPE, AT3G52470, TBL25, AT4G20320, COR413IM1, GAE6, AT5G14210, ATAF1, PNC2, PFK3, AT1G33170, AT1G33265, AT4G01400,
AT2G37035, AT4G19220, TPPI, OFP7, AT3G57450, AT3G28321, OEP16-1, PAP21, AT1G29470, AT1G14680, AT4G13996, AT1G51840, HEN4, PSB27, TRM9, AT2G43580, FLA16, AT4G25300, AT1G11590, AT1G67020, AT4G26370, YAB3, AT2G38260, AT1G76580, AT2G43140,
SPS2F, AT3G12000, AT2G46535, AT5G36210, AT5G49665, RS31, AT1G61750, MIR157a, EFE, GTR1, AT2G22590, SRG1, AT3G02930, MYB25, AT5G44575, AT1G29530, MEE50, AT1G18382, AT4G24600, HVA22C, ARR4, AT3G14205, AT1G21300, NADP-ME4, AT3G58630,
AT2G03490, AT4G11290, CCP2, GID1A, SWEET13, AT4G16748, IMPA-1, IRT1, BZO2H1, AT1G63420, bHLH093, APEM9, LOX5, AT4G27720, NPC6, AT5G06270, P5CS1, BEE1, AT1G61900, PAL1, SVR7, AT1G03620, AT2G32430, VGT1, AT5G27470,
AT3G55735, AT5G49110, AT5G61550, ENODL1, UNE17, AT2G26920, AT1G19530, AT3G27230, AT5G24320, ATHAL3B, PSBP-1, FBP7, AT2G42900, AT3G47800, AT1G10650, WRKY24, AT2G48090, TAS1B, BGLU16, AT4G10690, AT5G55855, AT5G47420, AT1G51380, AT4G11790, AT3G44970,
AT2G15560, AT5G07030, AT5G03380, ROF1, AT3G28695, GH9A1, AT1G43245, AT2G39415, YUC4, ABO5, AT5G16567, AIR9, SFC, AT2G46940, AT1G51440, bZIP2, AT3G46570, XTH7, AT3G12345, DPA4, AT4G01280, AT5G25470, AT5G22070, AT1G23500, AT1G77940,
ZWI, ESL1, ARSK1, AT1G68220, AT2G39710, AT3G47580, MSBP1, AT1G70390, AT3G25060, AT1G50880, AT3G50340, SPDS3, BETA-OHASE 1, AT4G02325, AT5G61890, AT3G48940, AT3G50940, AT1G49460, SBI1, MYB17, PRHA, AT5G41280, AT5G50150, AT5G33382, AT3G25670,
EXPB1, CDT1, CSLC04, AGL23, CYCD4;1, DFB, AT5G16010, AT5G44680, CLC-C, FZL, AT5G19740, AT5G55610, CYP98A3, WRKY54, AT5G04680, AT5G17900, AT3G26580, AT4G35070, AT2G36470, MTR4, WRKY48, AT1G21790, AT5G53486, AT3G62529, AT2G04680,
PSBP-2, PUB18, LBD11, AT3G58820, AOX2, PUB12, AT5G01170, AT1G29041, AT2G07360, AT4G38405, AT4G18000, AT3G03890, AT4G34500, AT2G34380, AT4G08555, EDA6, AT2G43150, GRP9, GAD2, sks8, HAK5, PP2-A3, FAD8, AT3G47980, AT4G10160,
AT1G07615, AT5G50230, KNAT7, AT4G15450, AT3G10330, AT5G50170, AT1G61930, ZIP1, AT4G26540, AT3G60966, AT1G51270, BHLH92, AT3G19200, P1R1, ALATS, GLIP2, AT3G21950, AT3G26340, PPOX, AT5G67550, AT1G51172, MGL, AT5G22100, AT2G36571, TBL28,
AT3G18950, DCL1, AT5G23700, AT3G42150, AT1G57650, AT1G63040, AT5G51180, AT2G28120, AT5G40540, AUX1, AT1G05790, AT3G51990, AT1G31240, AT1G30150, AT1G25682, AT5G27095, THO5, NTRC, AT4G17140, AT3G19470, AT1G07280, RABB1a, AT3G15710, GSR2, AT5G10340,
AT3G15180, RL6, MAPKKK16, NAC047, AT5G11770, AT1G29290, GGR, AT1G72160, JMT, AT4G29020, CRK31, CLE14, AT3G19340, AT2G19200, RAB18, AT5G57710, CYP76C1, AT3G05905, AT1G19900, AT5G18130, AT2G33090, DL1D, AT3G09310, AT1G33510, CHR1,
AT1G66235, AT1G10580, AT5G49138, MIR156e, AGL98, AT1G26650, BHLH100, ARF1, CRF2, GER2, AT3G52740, AT1G75860, AT5G61050, AT3G48460, AT3G17640, AT1G79030, AT1G15030, DIM1A, AT2G01720, YUC1, AT5G19257, AT1G05170, AT5G40348, AT5G52430, AT4G08240,
AT1G26720, AT2G37580, NAS2, NAC003, AT4G28800, PIRL1, AT5G28960, AT4G08210, AT3G62097, FEI2, AT5G44040, NIA1, AT2G43465, PME38, KIN11, BPA1, AT1G13640, AT1G77330, AT4G39360, CYP82C4, AT3G62070, AT5G11580, AT2G35590, AT3G01880, UBP1A,
MTHFR2, XTH20, AT4G17718, AT1G58037, HTA12, ACS3, ATPMEPCRD, AT3G03440, AT3G23245, AT1G03365, BGAL9, WNK1, AT3G26700, AT3G05560, LSH2, AT3G18880, AT1G03700, DAA1, SPA2, AT5G62660, AT1G55590, PHYA, AT1G10090, AT3G58330, AT3G24480,
AT1G14518, LOG1, AT1G69090, AT1G55450, AT4G21930, GAI, CEV1, FP3, SYP32, AT5G14840, LRP1, AT3G18310, AT5G67630, BCB, AT4G02655, AT1G68500, CXE13, AT1G73200, AT3G02640, AT2G33760, ERD2, NAC027, EMB1006, AT2G24560, PUB22,
AT5G41810, ARA-2, OPT4, AT5G39970, AT4G16450, BEH1, AT5G10040, AT1G66870, AT2G36402, AT5G23520, HB-2, AT4G22110, AT2G16990, MEE26, NPL41, AGP15, AT1G72210, AT3G05610, AT4G39345, AT3G26930, AT5G27345, MYB100, AT3G02290, AT2G15320, AT4G26870,
ARC5, AT4G33060, APO3, AT3G49645, AT3G49820, UGP1, AT5G51130, AT1G69450, AT3G54366, AT4G36510, AT4G27220, AT1G35200, AT3G53402, AT5G45880, AT4G37553, AT1G43667, HOS1, LDL1, AT5G10410, AT2G05753, HAM2, CYP96A3, AGL99, FBA8, AT1G33811,
SOS2, LHT2, AT4G21890, ABCB17, NKS1, GA1, AT3G25630, AT1G54290, AT5G40800, AT5G17100, CYP82G1, ALB4, PHT2;1, XIP1, FKBP13, BGLU10, AT2G28780, AT2G26730, RALFL24, AT5G56890, ILR2, AT4G09340, ABCG12, AT4G25845, EMB2730,
AT3G19990, ATCSLA09, ATR2, NSI, PUB15, AT3G55760, NP3, AT1G26940, AT4G33730, AT4G25660, GATL7, CLE20, AT1G61660, CIB22, PER64, AGL15, AT4G32800, CRF10, AP2, TTL1, TSF, AT3G10439, AT4G33905, AT4G04601, LARP1a,
AT5G02540, GH3.4, CS26, LBA1, AT1G29760, G18E, AT5G51490, AT1G58040, HB18, AT4G28080, CYP96A12, AT2G13660, ChiC, AT5G55070, TRM10, AT1G73810, PRA1.B2, AT3G14890, AT3G11890, AT5G19570, AT4G31880, AT5G07322, AT5G25422, AT5G51590, AT5G21020,
AT3G49230, BGLU9, DTX35, AT4G31760, PYD1, AT5G62560, AT2G46520, AT4G12650, AT5G66650, AT1G63310, AT1G32928, ATI1, EMB2768, AT3G01325, AT5G55507, AT4G29090, bZIP7, Tic20-I, AT3G03580, PRA8, PUB23, AT1G04800, AT1G29790, AT1G67620, AT5G16280,
OBP1, CCT2, GDU6, AT2G41178, AT3G14560, AT2G19980, LPLAT2, GSA1, AT1G52905, PTR1, CYP71B22, p24delta5, DGD1, AT2G25450, AT3G48550, NF-YB8, WIP5, GSTF11, AT3G20430, BGLU45, AT5G47229, AGL71, AKR4C10, AT5G58480, AT3G12970,
PAB4, AT3G61950, AT3G01570, AKRP, AT1G07901, AT1G11390, AT1G69150, NTL9, AT5G51800, IAA33, TINY2, OPS, EGL3, AT3G15110, FUT4, AT1G70400, AT4G01703, TRM22, AT3G10116, AT1G31850, AT5G17840, AT1G16770, NCRK, AAO3, CYP84A4,
AT2G23840, AT2G25910, AT4G37250, HAI2, AT1G28500, ATS3, AT5G19970, CRY2, AT1G14688, MES6, AT3G29660, MED32, AT3G45810, AT1G17230, AT2G16210, AT4G01985, AT3G07910, DELTA-TIP, NHL12, VAP27-2, AT4G17700, AT4G16490, AT2G05995, AT5G65170, WRKY58,
AT2G06025, MYBC1, AT3G24240, AT4G32780, AT5G54700, scpl25, ER, AT2G03250, AT2G28150, UNE7, AT3G11210, AT2G38870, AT3G15548, AT3G55573, AT3G14830, AT1G67860, XTH8, AT4G17560, AT5G57720, AT5G55780, AT1G31790, DD18, AT1G48090, ADPG1, AT5G11230,
AT1G27210, AT2G36895, AT3G29970, NHD1, AT2G28480, UMAMIT44, AT2G25950, PIA1, CHX18, AT1G05562, IDL2, AT4G32378, ACS5, AT1G35700, CYP71A19, tny, PRF3, AT1G71360, HOG1, AT4G39838, AT1G20280, AT4G24805, ABCB1, PAPS3, AT4G34588,
AT5G54531, AT1G26850, YUC6, AT4G05523, NRS/ER, AT1G80133, AT1G04930, RCAR1, GC2, BUB3.1, AT5G41460, AT4G16060, AT5G42060, AT1G32172, AT2G03000, BCA4, SAUR29, AT3G54450, alpha-ADR, SOB3, AT1G51870, EDL3, PUB4, AT4G28160, AT3G20820,
XTH30, RPS4, ENODL2, LCR72, AT5G45715, MGD1, AT3G44630, AT3G04890, XYL4, SHA1, CAT6, AT1G15590, AT2G36220, MYB52, AT2G14878, ARF17, ACA10, emb2731, SRP3, AT3G46860, AT4G10750, CPSF30, RHD2, AT3G62260, AT5G18350,
SS1, AT1G49032, OBP3, AT5G28370, CYP76C2, AT5G17250, VEP1, AT1G76270, AT1G47530, LBD18, AT2G36200, AT1G08165, PIRL8, AT3G54802, AT2G42425, AT5G22540, AT5G28300, TBL41, AT4G04340, EXP3, AT1G14090, AT5G62960, AT3G15530, AT2G25210, AT4G18975,
AT3G21330, PLPB, RABA5E, AT3G10440, AT5G64552, AT2G27430, AT1G49230, AT1G06340, AT5G61290, RHA1A, AT3G27025, AT3G23740, AT3G13410, CHLM, AT2G01990, AT5G37476, AT5G62290, AT3G03320, SPHK2, AT5G46890, AT1G07270, AT3G21295, LINC3, BXL3, AT5G19025,
AT3G46360, AT3G55470, AT1G01300, AT1G08890, sks17, SAUR26, AT1G28447, SZF1, Cpn60alpha2, AT1G79630, AT3G56810, AT2G16790, XTH4, AT1G12470, DXPS1, AT4G39570, AT5G57310, AT4G30460, AT1G73180, AT3G25990, SERAT1;1, AT1G14940, TBL7, AT1G09483, emb2458,
AT5G18320, BAG1, EXO70H7, EMB2423, AT5G06700, AT4G38140, AT1G28305, AT3G28223, AT2G35200, AT4G04692, AT1G60525, AT5G04310, AT3G26950, EDA3, AAP5, PEX1, GATL3, AT3G24530, PAI2, AT5G04250, AT4G23915, AT2G14500, AT5G41580, AT5G27690, AT5G18500,
HSFA3, CLPS5, AT3G10114, HKL3, RKP, AT5G47290, MEE20, AT1G22600, AT2G21990, AT3G06880, TOM2A, AT5G13070, RAP2.10, MCM8, AT2G22900, PK1B, UGT75B1, AT3G13370, AT1G68390, AT1G77260, CIB1, AT1G20740, AT4G02660, AT2G04930, LECRKA4.2,
MAKR5, AT5G62280, AT5G04420, ACS4, AT5G17460, AT2G21230, MTHFR1, AT3G19520, AT2G21480, RGF2, ERF53, AT1G48120, CRK20, AT2G28080, bZIP5, AT2G40233, AT5G17360, AT5G54300, AT1G50290, AT5G55100, NAC048, AMK2, AT1G10770, AT5G51910, AT5G58000,
NIG, AT4G38401, CPK25, AT3G51660, ERD10, AT3G25805, AT1G77730, DOF2, AT5G18940, AT2G27130, GLX1, AT4G28070, LOG6, GH9B17, TRP1, ATG18C, AT2G42270, AT1G67950, ACAT2, AT3G09505, AT5G11940, AT4G36195, AT5G58610, AT1G63810, SDG21,
ASL9, AT5G49440, AT5G07710, WRKY28, AT4G00590, AT2G27580, AT3G02740, AT1G75050, AT3G14517, GTE7, RAV2, UXS1, CRK19, HSL1, AT5G64160, CYP707A4, CER7, RLP43, SR34, WRKY23, MYB56, BIL4, AT1G10640, AT3G61410, AT5G01280,
AT3G04040, NUDT11, RRP41, AT4G15650, AT3G41761, SPL8, PAO3, AT1G32650, ALMT9, KIN1, AT1G76610, AT5G64572, AT1G33020, AT1G28680, AT5G11225, LCR43, ABCB13, AT5G01790, AT1G64380, AT1G62880, QWRF8, NRT2.7, CYSB, CUC2, AT5G62770,
PTAC15, PIMT2, AT2G35570, AT5G13240, ALDH2B4, SEC15A, AT3G29156, AT3G13686, PIP1;4, AT2G46640, AT4G38260, AT1G64760, GYRA, AT4G10820, AT4G31250, MYB58, OZS1, UPM1, NAC089, AT1G69252, SCAR2, MYB87, ARAD1, AT4G18660, AT5G50010,
RAD9, MUR4, AT4G23030, PFA-DSP3, THO1, AT4G30370, AT1G50603, CLC-B, AT3G01950, AT5G01110, ABCG5, CAF1a, MAN2, ROPGEF11, AME3, AT3G21320, SEC8, GA20OX1, AT3G04160, AT1G54660, AT1G30920, AT5G35926, AT3G24200, RHC2A, AT2G37530,
HB32, EMB2770, AT5G37170, AT4G01990, AT1G77340, AT4G37660, AT1G69130, AT4G24760, AT3G32896, KDTA, AT5G49920, AT3G61540, UGT74D1, MIR408, WAG2, YUC11, KEA6, AT5G07970, MIR390a, AT2G05580, AT1G77932, HVA22K, CYP71B10, AT5G10110, AT2G42360,
AT1G04910, PSBO1, AT3G17140, BEH3, AT1G34250, MUM4, AT3G09080, AT3G48070, AT1G80380, AT5G04550, emb1997, CRK30, Tic20-II, RRP41L, AT1G68040, MYC2, BOP1, MEE25, AT4G00300, AT3G57540, AT3G07870, AT4G10030, AT1G78480, AT1G05380, MIS12,
BBX12, UDG4, MIND, AT5G13825, GAD3, MES5, CEL3, RPT1A, AT2G21920, 4CL1, AT3G22560, FH8, ERD1, AT2G33847, AT1G60580, AT5G39390, AT5G12050, MYB5, SSP4b, AT2G05812, NAC069, AT2G28720, AT4G19830, BZIP17, TMAC2,
AT1G05920, AT4G23760, AtIPCS3, ABCG32, AT3G17430, AT3G09630, AT2G25330, AT3G58270, AT5G24000, MPK20, AT1G75710, AT2G20110, AT4G36660, AT2G26692, AT1G51175, AT3G57580, COR47, AT1G33200, AT1G15825, AT2G01023, GBF6, AT3G58180, CAM4, HON4, AT1G11550,
FPF1, RHL41, NIP6;1, MAP70-2, AT1G11380, AT2G48030, BRIZ1, AT5G11416, AT3G57340, AT3G44425, AT5G07760, AT5G13030, NPX1, AT1G29240, PIP2E, BME3, AT5G27370, PFK2, ADS2, AT1G10865, AT3G59590, SBT3.5, MKK6, PRP2, CID9,
WRKY30, AT1G79660, AT1G27090, AT4G18810, IRE1A, AT3G03870, SPY, AT5G11090, AT5G57120, AT3G52630, AT5G13200, AT2G38000, AT1G11265, APG1, AZG1, AT3G02060, NRT2:1, AT1G14890, AT3G03280, FBH2, AT4G23950, AT1G02405, VPS46.2, AT5G38310, RHA1,
PIS2, RLP19, AT5G43400, AT1G30720, CAK4, AT5G63930, AT4G11745, AT1G06070, CER2, AT4G27435, TPS10, MYB72, AT3G13900, AT5G45230, EHD2, TPR2, OFP10, AT5G23950, AT2G18162, AT5G11570, TSD2, APRR4, PP2-B15, AT1G54310, AT1G71730,
MDAR1, AT1G69140, GH9B18, AT5G16235, AT3G10930, TH8, ANL2, AST91, HOL2, MOT2, AT5G39370, AT5G13810, AT2G22122, AT5G01910, AT1G61620, AT3G01175, AT5G11840, COI1, AT4G01140, AT5G55580, GSL05, IAA5, STZ, AT3G07120, AG,
P1R3, AT3G55430, ABCF1, AT3G09032, PHT1;6, AT1G29720, AT3G55290, ETC1, AT3G18145, AT1G35570, AT4G22160, AT2G37980, AT1G32740, RAD23A, GATA12, AT5G55270, CXE18, BBX30, LCR32, PLP3a, AT2G16230, SBT4.12, ICME-LIKE1, AT4G40045, AT1G65070,
AT1G25370, LACS3, AT1G32630, MGD2, AT5G62580, AT4G33660, AT1G10280, AT1G51370, AT5G67000, AT4G38030, AT4G31136, E13L3, AT2G35470, NAC058, BG3, AT1G76065, AT2G03230, CML11, AT3G57890, AT2G35580, AT1G49650, SHS1, EMB3114, RIC6, SSI2,
MTO1, AT1G25570, AT2G11462, AT5G09430, PKP-BETA1, SGP2, EDA11, TTL3, TPS21, APS4, NRAMP2, AT5G02890, CRF7, AT4G34170, WVD2, NF-YB3, MGT7, AT2G36570, PSB29, EMB2296, SLP2, AT1G25420, AT1G11090, PRF4, HDA9,
PDE247, AT1G78070, NCED3, AT5G56980, AT1G56270, AT5G53020, AT5G42250, AT5G41760, AT3G13910, AT1G68940, NUDX1, AT5G40460, AT2G23690, AT3G11591, AT3G49440, GL3, FOLT1, AT3G25260, AZI1, AT3G56390, ABCG23, AT5G49560, AT3G01930, AT3G62560, CYP81D5,
AT5G13590, AT1G48100, WRKY57, AGP12, MIR319a, AT3G42800, AT3G11280, AT5G18970, AT2G16760, ENODL8, AT3G28980, MAP65-8, OFP12, AT1G16810, AT4G36580, TAS3b, AT5G64090, AT2G03320, AT2G21180, AT5G14370, ABCI21, AT5G59100, NAC073, AT3G28830, AT3G08840,
AT5G62065, AT1G30740, ANK1, AT2G41130, AT1G30340, AT2G25120, WOX2, PI-4KBETA2, AT5G01380, CCR4, AN, MCT2, AT3G55690, AT1G23300, AT5G18990, CYP71B30P, FLA8, AT1G24256, PnsL2, AT3G05100, AT1G53200, ASPG1, AT4G36970, AT3G09850, PIN4,
IBR3, APY1, AT1G14450, A/N-InvC, AT3G45965, RALFL34, AT3G24518, AT5G42210, AT2G42310, AT3G09140, UTR1, AT5G01595, AT5G49120, ERD4, LGO, emb1187, TRM11, AT4G17840, AT4G16500, AT1G17830, AT5G17830, POM1, LCR25, LTP, AT3G10915,
NUDX26, AT3G44430, AT1G32975, SLD2, TCP9, PH1, AT1G61760, CYP71A21, PMP, AT2G45290, emb2394, AT3G02250, AT1G57810, MPK4, TEM1, AT3G14870, CYP707A2, AT4G15120, MLP28, AT5G40310, WRKY14, KEA1, IPT8, RKF3, AT1G13605,
RAV1, OFP4, RHL1, AT4G22592, AT1G56470, AT5G41140, AGL79, TSK, SRPK4, ATSAC1B, AGD1, AT5G61710, GR1, AT4G34480, RHA2B, AT1G54575, AT3G60410, PAR2, AT2G24615, ABCG39, ATCHR12, AT3G21300, IAMT1, AT2G37240, AT3G13820,
OPCL1, NAC046, PDE338, AT5G45730, AT4G20190, CYP94B2, AT5G44220, AT3G45390, AT3G57020, sks11, AT5G14890, ALPHA DOX2, AT3G51950, AHL20, AT3G04270, SWEET9, AT1G47900, AT2G35540, ACHT3, CRSH, GulLO6, AT2G37950, AT4G23740, AT1G09800, AT5G39230,
AT2G25830, AT3G10080, AT4G36610, AT1G14650, AT1G52510, AT3G52955, AT1G33440, MAP70-1, AT1G20132, INP1, AT3G33055, AT1G11125, CDKD1;3, GH3.17, AT1G44180, AT1G72070, AT4G15060, NAC062, ATCS, AT3G24780, AT3G49040, CYP86A2, GRXS13, RCAR3, AT2G14840,
AT5G65290, MYB22, TLP-3, AT1G29670, AT2G34540, FAD6, AT5G60320, AT2G47720, WAVE2, AT3G21338, AT5G35777, UBP19, RLP53, AT4G13490, AT2G17695, PYL6, AT5G59305, AT3G03726, TCP1, AT2G24696, PLP8, AT3G30460, AT3G29680, AT4G29440, AT5G15750,
TUB4, EXO70D1, MCM2, AT1G21475, CDPK6, AT3G47200, AT5G16300, AT5G54520, NIT2, AT2G13300, AT2G42955, AT1G79170, SBT4.13, AT3G44080, AT2G14255, AT4G17990, AT5G01890, RAD4, HAG1, FKD1, AT2G28590, PTAC13, AT1G22290, GATA14, AT4G16680,
UGT73B1, AT5G07950, AT1G19835, MYB112, COQ3, TAG1, VEL1, BUBR1, AT5G63690, AT1G58235, PMAT2, UGT84A3, WRKY15, AT1G47520, AT3G62200, ATHXK4, AT5G50270, AT5G05790, BSK6, AT5G59945, MEE23, AT4G25620, AT5G54855, AT2G25964, PYL12,
GPDHC1, MTO3, ANAC087, AT5G56880, TPX1, BSK10, AT3G50380, PBC1, MRPL11, AT5G66790, VPS24.2, AT3G46375, AT5G03130, AT5G22660, AT4G13990, GATA6, AT4G12290, AT2G35070, AT3G43270, AT4G27020, AT1G30925, AT1G44224, AT1G02890, UGT73B3, cPT4,
ACS6, ABC1, AT1G68570, AT5G47050, AT4G19430, AT3G42148, AT1G51410, SK41, AT4G01130, CUL4, XIA, AT3G18360, AT2G27500, ARCK1, emb2444, APC1, AT3G03990, AT3G04010, AT1G36060, LOX4, AT3G13310, AT5G19100, AT3G05940, AT5G09820, AtCDC48B,
UBC13, AT3G26800, AT1G49390, AT5G46820, AT3G52800, AT1G06750, AT3G58000, MAN1, RHON1, AT5G67490, AT2G41550, AT1G01540, NAC005, MIR168b, PELPK2, AT2G44800, SQS2, AT2G41440, ARI8, VFB3, AT4G05586, WPP2, AT1G55690, PDX1.1, AT4G28350,
SCPL7, AT5G05430, NLA, AT4G36010, AT5G53750, RLP35, BRG3, TMT2, AT1G22350, eIF6A, UBP13, HXK3, AT5G10700, AT1G69550, COW1, AT3G06640, Tic22-IV, AT1G17910, CIPK2, AT2G42247, AT1G14910, AT5G19095, AT3G52870, AT1G77765, COPT3,
WSD1, AT1G28390, KNATM, AT5G67130, AT3G16710, LRX1, PUB45, AT5G15640, AT3G07150, ROPGEF1, GATA7, UGT78D3, AT1G50450, AT5G31651, PYD4, AT2G01240, AT1G04660, AT5G43870, TBL27, AT3G07250, SMT2, AT5G03030, AT2G27660, AT1G26860, NIC2,
AT2G23100, AT4G33040, AT1G55210, GLC, XIB, GAMMA-TIP, SPPL4, AT1G47450, AT1G10747, ROC3, AT4G27840, ATL5, AGL77, PAP2, AT1G75770, AT3G60318, AT5G17700, AT2G38780, AT5G06540, USPL1, IGMT3, AT2G33793, AT3G09750, AT4G15980, AT3G49925,
AT5G01849, AT2G04047, AT5G48770, AT1G17430, PGIP2, AT2G39650, OSM34, AT1G22110, AT3G14220, AT5G04690, AT2G25737, AT5G14440, WRKY45, AT2G39805, AT2G47960, AT3G21290, CTF18, AT1G51090, DRP3B, ADS1, SHM4, ZAT6, AT5G49180, AT1G20925, ATTPPA,
AT5G24820, MIR166d, AT1G53610, AT4G24160, AT4G36370, XPO1A, ABCB9, AT4G36150, AT4G04480, AT1G30960, IDL5, AT1G73350, AT1G23205, AT1G70970, APRR2, REN1, AT4G19520, BBD1, EDS16, scpl18, AT4G36460, HB16, pPLAIIIbeta, NAC2, AT2G12630,
AT1G10140, CNGC10, NOI, AT1G16905, LBD25, AT3G50650, AT2G34240, MIR166g, BPM1, AT5G52660, AT5G02430, AT2G37810, AT5G59480, AT3G61420, AT3G55350, LTP12, NSH3, AT3G46850, AT4G09560, AT2G25430, BSK9, AAE12, CYP94B1, AT5G66710, AT1G23074,
CNX2, AT5G44660, AT4G39170, AT2G41610, AT1G27020, AT5G10150, AT3G16510, AT1G17940, AT2G31990, AT5G58375, emb2742, ATMS1, APK4, ATCTH, AT2G38590, AT1G58590, NAC060, DOF1, NAC100, GRP4, AT3G09540, PDC2, AT1G68470, AT3G24190, AT1G09320,
AT3G50665, COR15A, RALFL33, AT3G27770, AT4G37820, chx28, AT4G22620, PES2, MDAR4, PRF5, CYP704A1, GOS12, AT1G45760, RGF6, TOM3, AT1G18486, AT2G42320, AT2G40460, AT5G66810, AT2G15300, AT3G61260, NTRA, AT5G56240, AT5G23280, AT3G17080,
NIP5;1, VIM5, YKT61, AT3G21945, JRG21, BCAT3, AT1G16510, AT1G32860, KAT1, GALS3, AT5G57400, AT1G77680, AT1G10040, AT1G77880, AT1G80850, AT3G19120, AT2G42990, AT3G31425, AT1G79740, MIR169h, AT3G29070, ZYP1a, HSPRO2, LTP5, ELO3,
EXPA9, AT2G42150, AT5G44850, TOE3, AT1G16840, GAF1, AT1G49280, AT5G57510, QUL1, HLS1, AT5G18470, RPK1, AT1G01471, AT4G05070, AT4G31980, GAUT15, AT3G30835, AT2G15765, AT1G57610, AT5G20820, GATA11, CYP77A6, UBC1, SK13, AT5G19850,
AT3G18350, AT4G22090, AT4G39550, AT1G72416, AT2G26240, ANTR2, AT3G27809, CYP707A1, AT3G43580, MIR169b, PMI15, AT5MAT, AT5G28295, AGL20, AT2G04790, AT3G53820, AT3G13350, AT1G01180, AT5G11720, AT1G17500, AT5G01670, AT3G05990, BGLU28, AT5G10630, GK-1,
AT3G48120, AT3G09160, AT3G50685, AT3G24840, AT4G38900, SPS1F, AT1G72100, AT3G19920, AT2G12462, AT1G51300, AT3G28770, AT2G16710, AT1G54420, AT1G30730, AT2G31390, Cpn60beta4, CSI1, AT4G15680, STIPL1, AT5G14680, SADHU7-1, BGLU19, AT2G14460, SS2, AT4G39675,
AT5G25360, CLC-F, AT1G73875, HDA6, AT1G25320, AT4G03824, SPHK1, cPT5, IDD12, AT3G28915, AT2G25650, PBC2, AT3G02242, Tudor2, HL, AT2G39240, HAT22, SCL14, TCP4, AT5G65880, AT3G57420, YAO, ARPN, AT1G19500, ZIP5,
AT3G26612, OLEO2, EB1B, ARC6, AT1G11608, AT5G49170, AT4G11410, AT4G01000, AT5G16380, AT3G53990, BCA3, AT2G19360, NRPB7, AT1G30130, AT4G28330, AT5G20560, AT4G01870, AT3G50860, NRT2.5, EMB2219, AT2G19806, RPE, AT2G43850, SLY2, AT1G44790,
AT5G48790, AT4G13110, AT2G33520, MURE, ALC, WRKY8, AT1G48340, BGLU47, TBL2, AT1G68552, KAI2, AT5G55970, NF-YB2, G2484-1, ARR3, MTM1, AT5G63100, MLO5, AT2G30020, AT4G34300, AT3G29570, PLA-I{beta]2, PS1, OTP86, AT3G20790,
AT1G64142, TPR12, UGT84A2, UCC3, AT2G23118, RPT4A

Transcription factor: DREB1A (AT4G25480)
